# I band

Organism: Sus scrofa
Source: Gene Ontology annotations
Aspect: cellular component
Evidence codes: IBA biological aspect of ancestor; IEA electronic annotation

A region of a sarcomere that appears as a light band on each side of the Z disc, comprising a region of the sarcomere where thin (actin) filaments are not overlapped by thick (myosin) filaments; contains actin, troponin, and tropomyosin; each sarcomere includes half of an I band at each end.

Genes annotated directly (5):
- KLHL40 (kelch like family member 40): is active in, IBA | located in, IEA
- MYL3 (myosin light chain 3): is active in, IBA | located in, IEA
- MYZAP (myocardial zonula adherens protein): is active in, IBA | located in, IEA
- POLR2M (RNA polymerase II subunit M): is active in, IBA
- TUFT1 (tuftelin 1): is active in, IBA

Genes annotated directly: located in, IEA (8):
ACTC1 ANKRD2 ANKRD23 CACNA1S CFL2 KAT2B MYPN RYR1

Further genes annotated to more specific terms (77):
PPP3CB PDLIM4 DNAJB4 DST CASQ1 FKBP1B CSRP1 GGPS1 PALLD PARVB SYNC MYOZ2 BMP10 FRG1 ACTN4 SRI NRAP FBXO32 CASQ2 PGM5 LDB3 BAG3 PDLIM2 RYR2 SMN1
CSRP2 STUB1 KRT8 HRC IGFN1 JPH1 MYOZ3 ATP2B4 NEBL HSPB1 OBSCN UNC45B PDLIM1 RYR3 ACTN3 SCN3B KCNN3 ACTN2 MYO18B PARVA KCNN2 PDLIM7 FBXL22 MYOT SYNPO2
SPTAN1 PDLIM3 MYOZ1 NEB ITGB1BP2 AKAP4 PPP1R12A KY TCAP DES KCNN1 PDLIM5 SYNE2 TRIM54 C10orf71 NEXN SYNPO2L JUP CAPN3 PPP2R5A FBP2 KRT19 XIRP2 ACTN1 CTNNB1
CSRP3 TRIM63

Identifier: GO:0031674
Synonyms: I disc; isotropic disc; J disc
Parent terms: is a cellular anatomical structure; part of sarcomere
Child terms with annotated genes: Z disc (80)
